Organism: Homo sapiens
Source: Harmonizome dataset Sanger Dependency Map Cancer Cell Line Proteomics
Set type: cell line
Association: gene-cell line associations by differential expression of genes across cell lines
Measurement: protein expression by mass spectrometry

Higher abundance (100):
ITGA1, RAB35, SNX9, CSTF3, KCTD1, DDX24, CLTCL1, KRT9, RRP1, KRT1, FIP1L1, VWA8, SUPT20HL1, ATP2B3, MME, STRBP, HS2ST1, HNRNPH3, NHP2, ILF3, MYH14, HLA-G, ESRP2, ILF2, PLIN2,
TRA2A, ALMS1, EIF1AD, NIP7, IFT25, HM13, ASCL4, PRRC2B, KIF20B, KRR1, STXBP2, WDR33, TRAPPC4, RPS19P3, KRI1, DNAH5, DKC1, THRAP3, AHSG, CEBPZ, RAB11FIP1, EMG1, EIF4A3, RNGTT, ALB,
FRRS1, NR3C1, CNPY2, BCAS2, PRPF19, FMNL3, CDCA2, DDX23, NOL8, IPO9, MECP2, PLRG1, CAMSAP3, DDX54, HNRNPUL2, TP53BP1, CCNYL1, POLR2G, CDH6, CCDC167, CSTB, PALM3, SHROOM3, TIGAR, ATP2B1,
CLIP1, CHI3L1, STAT2, GTF2E2, CMTR1, ITIH2, PPP2R2A, TXNRD1, CDNF, MPI, BOLA1, OSBPL3, ATG7, EVA1A, TMEM33, HMGA1, ZC3H14, NAMPT, ANKRD13A, RBM22, THOC6, TGM2, SNRNP200, UQCR10, BEX4

Lower abundance (98):
- EXOC7 (exocyst complex component 7)
- MMRN1 (multimerin 1)
- RPL24 (ribosomal protein L24)
- PPP1R2 (protein phosphatase 1 regulatory inhibitor subunit 2)
- CHCHD1 (coiled-coil-helix-coiled-coil-helix domain containing 1)
- ADI1 (acireductone dioxygenase 1)
- MX1 (MX dynamin like GTPase 1)
- SS18 (SS18 subunit of BAF chromatin remodeling complex)
- DDA1 (DET1 and DDB1 associated 1)
- ABI1 (abl interactor 1)
- NLN (neurolysin)
- CASP1 (caspase 1)
- SUB1 (SUB1 regulator of transcription)
- ARL6IP4 (ARF like GTPase 6 interacting protein 4)
- VCAN (versican)
- IRF2BP1 (interferon regulatory factor 2 binding protein 1)
- PRDM15 (PR/SET domain 15)
- AVEN (apoptosis and caspase activation inhibitor)
- LRWD1 (leucine rich repeats and WD repeat domain containing 1)
- CREB1 (cAMP responsive element binding protein 1)
- LRRC27 (leucine rich repeat containing 27)
- RBX1 (ring-box 1)
- IFITM3 (interferon induced transmembrane protein 3)
- MED25 (mediator complex subunit 25)
- RAB8A (RAB8A, member RAS oncogene family)
- PHF14 (PHD finger protein 14)
- SF3B5 (splicing factor 3b subunit 5)
- KCMF1 (potassium channel modulatory factor 1)
- UBE2O (ubiquitin conjugating enzyme E2 O)
- TRBV7-1 (T cell receptor beta variable 7-1 (non-functional))
- EMC6 (ER membrane protein complex subunit 6)
- SLAIN2 (SLAIN family member 2)
- SMARCC1 (SWI/SNF related BAF chromatin remodeling complex subunit C1)
- STRN (striatin)
- FCGBP (Fc gamma binding protein)
- PRPSAP1 (phosphoribosyl pyrophosphate synthetase associated protein 1)
- DDX31 (DEAD-box helicase 31)
- LOC100421265
- PAIP1 (poly(A) binding protein interacting protein 1)
- RAB2B (RAB2B, member RAS oncogene family)
- NHERF1 (NHERF family PDZ scaffold protein 1)
- ING5 (inhibitor of growth family member 5)
- FHOD1 (formin homology 2 domain containing 1)
- EHBP1L1 (EH domain binding protein 1 like 1)
- RPL29 (ribosomal protein L29)
- VASP (vasodilator stimulated phosphoprotein)
- LRRC57 (leucine rich repeat containing 57)
- DHRS1 (dehydrogenase/reductase 1)
- ITGA11 (integrin subunit alpha 11)
- NDUFV1 (NADH:ubiquinone oxidoreductase core subunit V1)
- AUH (AU RNA binding methylglutaconyl-CoA hydratase)
- UBQLN1 (ubiquilin 1)
- MUC16 (mucin 16, cell surface associated)
- MSI2 (musashi RNA binding protein 2)
- ETFA (electron transfer flavoprotein subunit alpha)
- SMARCB1 (SWI/SNF related BAF chromatin remodeling complex subunit B1)
- EMC4 (ER membrane protein complex subunit 4)
- KLRG2 (killer cell lectin like receptor G2)
- MRPL2 (mitochondrial ribosomal protein L2)
- MTHFD1L (methylenetetrahydrofolate dehydrogenase (NADP+ dependent) 1 like)
- MREG (melanoregulin)
- NIPBL (NIPBL cohesin loading factor)
- TLE1 (TLE family member 1, transcriptional corepressor)
- VTA1 (vesicle trafficking 1)
- STX18 (syntaxin 18)
- ATRN (attractin)
- ARMCX4 (armadillo repeat containing X-linked 4)
- SRR (serine racemase)
- NDUFA2 (NADH:ubiquinone oxidoreductase subunit A2)
- RPL10 (ribosomal protein L10)
- ARPIN (actin related protein 2/3 complex inhibitor)
- RNY3P2 (RNY3 pseudogene 2)
- GATC (glutamyl-tRNA amidotransferase subunit C)
- PNMA1 (PNMA family member 1)
- DCTPP1 (dCTP pyrophosphatase 1)
- DPYD (dihydropyrimidine dehydrogenase)
- CSRP1 (cysteine and glycine rich protein 1)
- GMEB1 (glucocorticoid modulatory element binding protein 1)
- SRSF5 (serine and arginine rich splicing factor 5)
- L2HGDH (L-2-hydroxyglutarate dehydrogenase)
- BDH1 (3-hydroxybutyrate dehydrogenase 1)
- HMMR (hyaluronan mediated motility receptor)
- APLP2 (amyloid beta precursor like protein 2)
- MCAT (malonyl-CoA-acyl carrier protein transacylase)
- VPS26B (VPS26 retromer complex component B)
- NSMCE4A (NSE4A component of SMC5/6 complex)
- FTO (FTO alpha-ketoglutarate dependent dioxygenase)
- TSLIG3B (tRNA splicing ligase complex subunit 3B)
- WDR70 (WD repeat domain 70)
- RAD23A (RAD23 nucleotide excision repair protein A)
- STAG2 (STAG2 cohesin complex component)
- ATP6V1F (ATPase H+ transporting V1 subunit F)
- MMP3 (matrix metallopeptidase 3)
- RPL36 (ribosomal protein L36)
- TIMM21 (translocase of inner mitochondrial membrane 21)
- RPL19 (ribosomal protein L19)
- QTRT1 (queuine tRNA-ribosyltransferase catalytic subunit 1)
- WDHD1 (WD repeat and HMG-box DNA binding protein 1)

Set: SK-LU-1
cell line derived from Non-Small Cell Lung Carcinoma Tumour (Cell Model Passports, SIDM01108)
Link: https://cellmodelpassports.sanger.ac.uk/passports/SIDM01108
